# nuclear transport (GO:0051169)

Organism: Saccharomyces cerevisiae
Source: YeastEnrichr library GO Biological Process 2018
Set type: genes annotated to a Gene Ontology biological process

Genes (17):
GSP1, IWR1, MAD1, MTR2, NDC1, NPA3, NTF2, NUP157, NUP170, NUP60, POM152, POM34, REI1, SEH1, SRP40, SXM1, TOM1
